Organism: Mus musculus
Source: miEAA, miRTarBase mature

microRNAs (3):
mmu-miR-129-5p mmu-miR-1892 mmu-miR-5120

microRNA set: Zic4
